# BIOCARTA_TID_PATHWAY

Organism: Homo sapiens
Source: MSigDB 2026.2.Hs, BioCarta pathways

Chaperones modulate interferon Signaling Pathway. Signaling by interferon-gamma stimulates anti-viral responses and tumor suppression through the heterodimeric interferon-gamma receptor. Signaling is initiated by binding of interferon-gamma to its receptor, activating the receptor-associated JAK2 tyrosine kinase to phosphorylate STAT transcription factors that activate interferon responsive genes. Molecular chaperones that modulate or alter protein folding interact with different components of the interferon signaling pathway. One chaperone that modulates interferon signaling is hTid-1, a member of the DnaJ family of chaperones and a cochaperone for the heat shock protein Hsp70, another molecular chaperone. hTid-1 was found in a two-hybrid screen to bind to JAK2 and also to interact with the interferon-gamma receptor. In addition, hTid-1 and JAK2 also interact with Hsp70. Overexpression of hTid-1 represses transcriptional activation by interferon-gamma and Hsp70 dissociates from these proteins when interferon is added to cells, suggesting that Hsp70 holds Jak2 in an inactive conformation prior to ligand activation, and is released in the presence of agonist to allow the activation of Jak-2 and downstream pathways. hTid-1 and Hsp-70 interact with other signaling proteins as well. One of this is Tax, a protein encoded by the HTLV-1 virus that binds to hTid-1. hTid-1 also represses NF-kB activation by blocking the phosphorylation and inactivation of I-kappaB by the IkappaB kinase beta. Hsp70 plays a significant role in protein unfolding for entry into mitochondria and also interacts with tumor suppressor gene products to produce their anti-proliferative activity. One of the actions of interferon is to induce apoptosis of infected target cells, in part through a mitochondrial dependent mechanism. An interaction between interferon signaling and Hsp70 may alter this mitochondrial apoptosis pathway, perhaps playing a role in interferon-mediated apoptosis of infected or transformed cells. The HTLV-1 Tax protein that interacts with Hsp70 blocks mitochondrial induced apoptosis, providing a protection against interferon-mediated cellular defenses.

Members (19):
- IFNGR1 (interferon gamma receptor 1)
- IKBKB (inhibitor of nuclear factor kappa B kinase subunit beta)
- WT1 (WT1 transcription factor)
- NFKB1 (nuclear factor kappa B subunit 1)
- RELA (RELA proto-oncogene, NF-kB subunit)
- NFKBIA (NFKB inhibitor alpha)
- IFNG (interferon gamma)
- TNFRSF1A (TNF receptor superfamily member 1A)
- HSPA1A (heat shock protein family A (Hsp70) member 1A)
- LIN7A (lin-7 cell polarity scaffold A)
- USH1C (USH1 protein network component harmonin)
- TP53 (tumor protein p53)
- TAX1BP3 (Tax1 binding protein 3)
- DNAJA3 (DnaJ heat shock protein family (Hsp40) member A3)
- TNF (tumor necrosis factor)
- TNFRSF1B (TNF receptor superfamily member 1B)
- JAK2 (Janus kinase 2)
- IFNGR2 (interferon gamma receptor 2)
- RB1 (RB transcriptional corepressor 1)
